# regulation of calcium ion transport into cytosol (GO:0010522)

Organism: Mus musculus
Source: miEAA, GO Annotations indirect mature

microRNAs (2):
- mmu-miR-124-3p
- mmu-miR-24-3p
